Gene set: GOBP_DERMATAN_SULFATE_PROTEOGLYCAN_METABOLIC_PROCESS
Species: Homo sapiens
Database: MSigDB 2026.2.Hs, GO biological process
Description: dermatan sulfate proteoglycan metabolic process
Exact source: GO:0050655

Members (17):
CSGALNACT1, XYLT2, DSE, B3GAT3, CHST14, B3GALT6, IDUA, DSEL, HEXA, XYLT1, HEXB, CHST12, CSGALNACT2, CHST15, B4GALT7, IDS, UST
